Set: UVRAG-DT
Species: Homo sapiens
Database: Enrichr library lncHUB lncRNA Co-Expression
Set type: genes whose expression correlates most with the named gene across public RNA-seq samples
Resource: https://amp.pharm.mssm.edu/lnchub/

Genes (100):
- ABHD16B (abhydrolase domain containing 16B)
- ADAT3 (adenosine deaminase tRNA specific 3)
- AIFM2 (AIF family member 2, ferroptosis suppressor)
- ALG8 (ALG8 alpha-1,3-glucosyltransferase)
- AQP11 (aquaporin 11)
- ATG2A (autophagy related 2A)
- BICRA (BRD4 interacting chromatin remodeling complex associated protein)
- C22orf15 (chromosome 22 open reading frame 15)
- C8orf82 (chromosome 8 open reading frame 82)
- CAPN5 (calpain 5)
- CCL15 (C-C motif chemokine ligand 15)
- CEBPA (CCAAT enhancer binding protein alpha)
- CEBPB (CCAAT enhancer binding protein beta)
- CHCHD10 (coiled-coil-helix-coiled-coil-helix domain containing 10)
- CHST13 (carbohydrate sulfotransferase 13)
- CLPB (ClpB family mitochondrial disaggregase)
- CLUH (CLUH binding protein of NUMT mRNA)
- CMTM8 (CKLF like MARVEL transmembrane domain containing 8)
- COA4 (cytochrome c oxidase assembly factor 4 homolog)
- CTU1 (cytosolic thiouridylase subunit 1)
- DGAT2 (diacylglycerol O-acyltransferase 2)
- DNAAF5 (dynein axonemal assembly factor 5)
- DNPH1 (2'-deoxynucleoside 5'-phosphate N-hydrolase 1)
- DPAGT1 (dolichyl-phosphate N-acetylglucosaminephosphotransferase 1)
- EMSY (EMSY transcriptional repressor, BRCA2 interacting)
- ENTREP3 (endosomal transmembrane epsin interactor 3)
- F8A2 (coagulation factor VIII associated 2)
- F8A3 (coagulation factor VIII associated 3)
- FAM86C1P (family with sequence similarity 86 member C1, pseudogene)
- FBRSL1 (fibrosin like 1)
- FBXL14 (F-box and leucine rich repeat protein 14)
- FBXL18 (F-box and leucine rich repeat protein 18)
- FOXA3 (forkhead box A3)
- GARIN5A (golgi associated RAB2 interactor 5A)
- GLYCTK (glycerate kinase)
- GNL3L (G protein nucleolar 3 like)
- HNF1A (HNF1 homeobox A)
- INTS4 (integrator complex subunit 4)
- KCTD21 (potassium channel tetramerization domain containing 21)
- LBX2 (ladybird homeobox 2)
- LIPT2 (lipoyl(octanoyl) transferase 2)
- LRP5 (LDL receptor related protein 5)
- LRRC3 (leucine rich repeat containing 3)
- MAP3K11 (mitogen-activated protein kinase kinase kinase 11)
- MFSD11 (major facilitator superfamily domain containing 11)
- MGAT4B (alpha-1,3-mannosyl-glycoprotein 4-beta-N-acetylglucosaminyltransferase B)
- MLXIPL (MLX interacting protein like)
- MOCS3 (molybdenum cofactor synthesis 3)
- MROH8 (maestro heat like repeat family member 8)
- MRPL48 (mitochondrial ribosomal protein L48)
- NDUFC2 (NADH:ubiquinone oxidoreductase subunit C2)
- NDUFC2-KCTD14 (NDUFC2-KCTD14 readthrough)
- NR2F6 (nuclear receptor subfamily 2 group F member 6)
- OMP (olfactory marker protein)
- OPLAH (5-oxoprolinase, ATP-hydrolysing)
- PARS2 (prolyl-tRNA synthetase 2, mitochondrial)
- PCNX3 (pecanex 3)
- PCYT2 (phosphate cytidylyltransferase 2, ethanolamine)
- PNPLA2 (patatin like domain 2, triacylglycerol lipase)
- POLRMT (RNA polymerase mitochondrial)
- PPDPF (pancreatic progenitor cell differentiation and proliferation factor)
- PPP1R16A (protein phosphatase 1 regulatory subunit 16A)
- PRELID1 (PRELI domain containing 1)
- PRR7 (proline rich 7, synaptic)
- RITA1 (RBPJ interacting and tubulin associated 1)
- RNF26 (ring finger protein 26)
- RNF5 (ring finger protein 5)
- RPS10 (ribosomal protein S10)
- RPS3 (ribosomal protein S3)
- SCLY (selenocysteine lyase)
- SEMA4G (semaphorin 4G)
- SIGMAR1 (sigma receptor chaperone 1)
- SLC26A1 (solute carrier family 26 member 1)
- SLX1A (structure-specific endonuclease subunit SLX1A)
- SLX1B (structure-specific endonuclease subunit SLX1B)
- SP2 (Sp2 transcription factor)
- TAF4 (TATA-box binding protein associated factor 4)
- TATDN1 (TatD DNase domain containing 1)
- TBC1D31 (TBC1 domain family member 31)
- THAP12 (THAP domain containing 12)
- THEM6 (thioesterase superfamily member 6)
- THRSP (thyroid hormone responsive)
- TMEM126A (transmembrane protein 126A)
- TMEM160 (transmembrane protein 160)
- TMEM238 (transmembrane protein 238)
- TPGS1 (tubulin polyglutamylase complex subunit 1)
- TSSK6 (testis specific serine kinase 6)
- UBE2F-SCLY (UBE2F-SCLY readthrough (NMD candidate))
- UNC93B1 (unc-93B1 regulator of TLR signaling)
- UVRAG (UV radiation resistance associated)
- XYLB (xylulokinase)
- YIF1A (Yip1 interacting factor homolog A, membrane trafficking protein)
- ZBTB45 (zinc finger and BTB domain containing 45)
- ZBTB7A (zinc finger and BTB domain containing 7A)
- ZC3H3 (zinc finger CCCH-type containing 3)
- ZFPM1 (zinc finger protein, FOG family member 1)
- ZNF628 (zinc finger protein 628)
- ZNF771 (zinc finger protein 771)
- ZNF787 (zinc finger protein 787)
- ZNF865 (zinc finger protein 865)
